# ZNF124 human tf ARCHS4 coexpression

Organism: Homo sapiens
Source: Enrichr library ARCHS4 TFs Coexp
Set type: genes whose expression correlates most with the named gene across public RNA-seq samples
Resource: http://amp.pharm.mssm.edu/archs4

Genes (299):
CAPS2, ACOT9, HSPB2, AP4S1, TEX9, EPB41L1, ZNF724, PGBD2, DELEC1, NPFFR1, ZNF132, ZNF674, VPS9D1, SRD5A1, DRC8, LHFPL5, RP11-23J9.6, RP11-597G23.1, TEX35, CH17-472G23.2, ZFP30, NOPCHAP1, NUDT4P2, RP11-271C24.3, PEX1,
ADAM32, ZNF774, NUGGC, RP11-680L20.1, BLOC1S6, RP11-34P1.4, TMEM212, CCDC122, ERVW-1, HOXB7, RP11-536C10.3, CYSLTR1, AMN1, ASB3, EFCAB7, CTD-2301A4.3, GTF2IP7, OLA1P3, SNRPEP3, FAM228B, SETP2, RP11-530N7.2, DHCR7, UHRF2, CLVS1,
MRPS21P3, RP11-169L17.3, ZDHHC15, SLC25A32, SPATA6L, MTAP, RPAP2, TTC1, TOGARAM2, LDHAL6CP, ENAH, C1orf167, SNTB1, MAS1, ZNF670-ZNF695, CCDC90B, RDH16, RP11-235D19.4, TTC34, AL023806.1, SETP4, ZNF772, FSIP2, GLIPR1L2, RP11-47I22.4,
AC074367.1, SHISAL1, ASB4, OR7A19P, SMAD2, ZNF286B, SHFL, CTD-2207O23.12, RP11-453N18.1, RP11-153M7.3, AP000343.1, RP11-455G16.1, R3HDM2, ETNK1, ASPA, ZNF37A, ZNF519, STK33, HELB, WTIP, KYNU, ANKRD40, TEX13D, AEBP2, DYNAP,
B4GALNT2, CYP46A1, FRK, RP11-484L7.2, ZBTB8B, INO80C, AC008072.1, ZNF286A, ADAMTSL3, ATRX, ZNF675, CCDC83, CHP1, EGLN3, RP5-1063M23.3, ANKRD20A19P, GADL1, ZMAT3, MTRFR, RRP8, CCDC169, ANKLE1, PRDM5, SETP14, RP11-526A4.1,
DNAJC24, REV1, SCN11A, KLF8, RP11-749H20.3, ZNF814, TCAF2, TRIM73, AC092651.1, ENO3, FBXO15, ZNF341, ODF2L, INTU, PKD1L2, RCHY1, ZC3H11A, TEN1-CDK3, C2orf92, TRAPPC3L, RPS4XP5, PODNL1, SHISA9, NEMF, ZC3H11B,
PDE12, ZNF506, MTRF1L, TYW3, NPIPA7, MUSK, OPRM1, AC156455.2, IGFL4, AASDHPPT, PRDX6, C2orf81, CYB5R4, MIPOL1, RAP2C, AP002962.1, C19orf18, BLACE, TRMT9B, POLR3F, MTMR12, FBXW11P1, KCNE4, TMEM41A, NLK,
TTC7B, MBD5, TSGA13, CFAP69, SIAH2, ROCK1, RP11-307A17.2, TIPARP, HOMER2, ALG11, FGF13, CLN5, TMC2, TPH2, RP11-646I6.3, ZNF69, ARHGAP28, SUCLG2P4, N4BP2L2, LIMK2, POTEC, ARPIN, SLFN12L, RP11-386I23.1, SELENOK,
DENND5B, KLHL30, NXNL2, EFCAB6, ARSJ, PXYLP1, PCDHA4, CALHM5, AKIRIN2, TMEM182, TIGD1, BNC2, CYB5R5, POU5F2, C4orf36, KRT18P63, CH507-9B2.3, GYG2P1, ESCO1, RP11-177A2.5, ZNF382, MAP3K13, SRSF6, CTD-2554C21.2, KIAA1328,
ZNF471, KCNV1, ENPP7P1, TBPL1, ZNF627, PTBP2, SMIM13, ACOT11, TTC4P1, SUZ12P1, SLC14A2, RPL31P52, VSTM4, ZNF667, FBXO16, CALM2, CCDC144A, TOR1AIP2, RTKN2, MORC4, ZNF714, EFCAB3, HLA-L, HTN1, CCDC125,
RP11-301G23.1, ORC4, HTRA4, RRP15, NUDT4B, SULT1C5P, VPS26BP1, GALR1, ASTN2, SPATS2L, CC2D1B, ZNF333, ZNF891, EMC6, MARCKS, AKR1B15, RP11-315D13.1, MYLK3, ADAM5, EFCAB12, FAM241A, SUB1P1, HAUS6P1, SUB1P4, ZNF37BP,
GVQW1, UBE2V2, ARMH4, EFCAB5, FOXN2, ABCA9, MMS22L, SLC22A25, ZSCAN30, SPATS2, EPPIN, WDPCP, ZNF562, LRRC59, DDHD1, SETD7, LINC02898, RP13-130D24.1, FBXL2, ZWILCH, ZC3H11D, MCF2L2, CCDC150, PUS7L
